Organism: Homo sapiens
Source: ChEA3 tissue library, upper GI
Content: genes co-expressed with the factor in samples of this tissue

Co-expressed genes (300):
TMEM38A, LRRC31, RP11-118B18.3, HTR5BP, ELOVL4, RPS12P27, AC026271.5, CHST13, NKX2-2, MT1F, ARL14, LDHAP5, TTR, CYCSP4, RP11-814E24.3, GHRL, HEPACAM2, BTBD17, GATA6, SERPINA4, BTG2, ACSL1, TOX3, UCN3, HELT,
RP11-603J24.7, CECR2, GATA4, HINT1P1, RP11-366M4.15, BP-2168N6.3, COX10, CYP2C19, PRKCG, CLUHP4, TIMM8AP1, TSEN15P1, TMIGD1, C16orf89, NEUROD1, RPS20P5, RP11-211A18.1, SLC38A8, RP11-438J1.1, RPL21P66, INSM1, TEX22, RPL12P25, JTBP1, GCNT1,
RPS26P13, HILPDA, RASSF7, RPL23AP89, CFC1, ARHGEF39, CTA-242H14.1, RP11-170N16.1, CCKBR, SIGLEC15, RPL21P38, VWA5B2, IGFBPL1, RHOH, C12orf42, AC019129.1, C1orf53, HNRNPA1P76, CCL19, CARNS1, AC006548.19, TMEM92, GPR160, HNF1A, RFX6,
DEPP1, SAMD7, CREB3L3, BCL2L15, CYSTM1, FTLP14, TEX29, NECAP1, CTD-2267D19.4, ARX, ALDH1A1, C1orf105, RP11-69M1.4, SPINK1, ARMCX6, ABCC11, ZNF549, RPL7AP60, TRMT5, RP11-1070A24.1, MTHFS, SSR4, GSTA1, SH3RF1, KAAG1,
SLC35F3, ISL1, C12orf75, VSIG1, NFE2L3P1, CLU, IL20RA, RPL17P1, HPDL, PPP4R4, FAM3B, HOXB8, MFSD6L, MORF4L1P1, RP11-459A10.1, ZNF764, C8orf74, ZNF883, MST1P2, SEC11C, HAVCR1, RP11-19N8.2, DNAH17, QPCT, RPL34P33,
CDC42EP1, RP11-7D5.2, TSTD1, EGF, STARD10, RP11-175B9.2, AGPAT5, TRAPPC13P1, SLC22A8, GP5, H1-8, AC005786.3, ABCC8, ANXA10, AC093142.2, PFN1P9, CLCNKA, RP11-368N21.1, RP11-155G14.1, AC105402.3, PPARG, TMEM238L, BMP3, RPL29P33, EEF1GP2,
RP11-269C4.1, PPIAL4D, RP5-862P8.2, SPRY2, POU3F2, MSI1, SCO1, HMGCS2, RP11-22B10.3, IRX5, CTD-2349P21.1, RP11-481K16.2, PDE8B, AC016700.6, CCSER1, FAR1, DQX1, BAG1, CXXC5, NPC1L1, AQP6, NPAS4, ZNF844, MAT1A, PIGG,
USP50, AGR2, FOXP4, VTN, HNF1B, RFLNA, DHX34, RPL39P34, RPL24P7, CEP126, CTD-2158P22.1, RP4-675G8.3, GATA5, FOXA1, XXBAC-BCX105G6.12, RNF128, B3GNT6, EGR4, KIN, RP13-15M17.1, CTD-2036J7.1, RBM47, SLC26A1, CAAP1, EPCAM,
RPL19P21, PLAAT5, EGLN3, BHMT, SMIM24, FXYD3, RP4-620F22.3, PAK4, TRIM24, RP11-49K24.6, NR0B2, MBD4, PNPT1P1, CTD-2666L21.3, PLEKHB1, SLC30A1, MSMB, AC008155.1, RERGL, RPL17P43, LGALS2, ERICH5, SLAIN1, DHRSX, NME3,
ATXN7L3, RPL21P129, ENPP5, RPS26P15, FBXO2, DLEC1, MRM1, GSTA4, RP11-112J1.1, GPRC5C, GDPD2, RNF8, AMZ1, OCLN, GDF15, SLC29A2, CCNJL, KCNH6, DNAJA4, TBL1X, PRKAB1, TPM3P9, CLEC4G, RP11-681N23.1, TSPYL2,
ETV5, SMAD6, RP11-190G13.4, AL161905.1, CLDND2, GARIN5A, FKBP1B, TXNP3, SSTR3, ENPP4, MALSU1, CLDN12, ADAT2, RP11-288H12.3, RNF138, APOC1, SLC38A4, TIGD6, RP4-700A9.1, SLC39A5, FLRT3, HPN, OCIAD2, PANO1, AC073410.1,
ETNK1, DNAH9, CHMP4C, KRT18P55, SDHAF2, RNF223, CYP2W1, RGL3, C16orf86, RP11-312J18.5, SERTAD4BP, AP1AR, SULT1E1, GPR18, ODAPH, RP11-804M7.1, CLDN18, RP4-633I8.3, CTC-543D15.1, BNIP3, PHKG1, AL928654.7, KRT8P30, ELF3, AMHR2

Transcription factor: FOXA2 (forkhead box A2)
